# GOBP_REGULATORY_T_CELL_DIFFERENTIATION

Organism: Homo sapiens
Source: MSigDB 2026.2.Hs, GO biological process

regulatory T cell differentiation

Members (52):
AMBRA1, BCL6, CD28, CD46, CR1, CTLA4, DUSP10, FANCA, FOXO3, FOXP3, HLA-DRA, HLA-DRB1, HLA-G, IL2, IL4I1, IRF1, KAT2A, KAT5, KCNK18, KLHL25, LAG3, LILRB2, LILRB4, MDK, MIR21,
MIR30B, PRDM16, PSG9, PSMA1, PSMA2, PSMA3, PSMA4, PSMA5, PSMA6, PSMA7, PSMB1, PSMB10, PSMB2, PSMB3, PSMB4, PSMB8, PSMB9, RORC, SOCS1, SOX12, TGFB1, TNFSF4, TOX, USP44, VSIR,
ZBTB16, ZBTB46

Exact source: GO:0045066
